Pathway Commons Protein-Protein Interactions
Organism: Homo sapiens
Source: Harmonizome
Protein-protein interactions from low-throughput or high-throughput studies aggregated by Pathway Commons from the following databases: Reactome, NCI Pathways, PhosphoSite, HumanCyc, HPRD, PANTHER, DIP, BioGRID, IntAct, BIND, Transfac, MiRTarBase, Drugbank, Recon X, Comparative Toxicogenomics Database, and KEGG

CA6: FCGRT, NOTCH2NLA
  carbonic anhydrase VI. The protein encoded by this gene is one of several isozymes of carbonic anhydrase. This protein is found only in salivary glands and saliva and protein may play a role in the reversible hydratation of carbon dioxide though its function in saliva is unknown. [provided by RefSeq, Jul 2008] (NCBI Entrez Gene Database, 765)
CARF: APP, HNRNPA1, LMO3, PKM
  calcium responsive transcription factor.  (NCBI Entrez Gene Database, 79800)
FFAR2: CYB5R2, GNAI1, GNAO1, GNAQ, IGF1R
  free fatty acid receptor 2. This gene encodes a member of the GP40 family of G protein-coupled receptors that are clustered together on chromosome 19. The encoded protein is a receptor for short chain free fatty acids and may be involved in the inflammatory response and in regulating lipid plasma levels. [provided by RefSeq, Apr 2009] (NCBI Entrez Gene Database, 2867)
ZNF454: ABCD3, SRSF3, UBC, UQCRFS1, VDAC2
  zinc finger protein 454.  (NCBI Entrez Gene Database, 285676)
HDHD3: NRF1, TRIP13, UBC
  haloacid dehalogenase-like hydrolase domain containing 3.  (NCBI Entrez Gene Database, 81932)
FICD: ADK, CDC42, HTT, RAC1
  FIC domain containing.  (NCBI Entrez Gene Database, 11153)
TCEA3: RPH3AL
  transcription elongation factor A (SII), 3.  (NCBI Entrez Gene Database, 6920)
ZNF699: DCUN1D1, NRF1, UBC
  zinc finger protein 699.  (NCBI Entrez Gene Database, 374879)
TMEM57: HTT, RXRB, SMAD9, UBC
  transmembrane protein 57.  (NCBI Entrez Gene Database, 55219)
PYDC2: NLRP1, NLRP12, NLRP2, NLRP4, PYCARD
  pyrin domain containing 2.  (NCBI Entrez Gene Database, 152138)
FAM72D: ELAVL1, UBC
  family with sequence similarity 72, member D.  (NCBI Entrez Gene Database, 728833)
ZNF320: UBC
  zinc finger protein 320. ZNF320 encodes a Kruppel-like zinc finger protein. Members of this protein family are involved in activation or repression of transcription.[supplied by OMIM, Jul 2002] (NCBI Entrez Gene Database, 162967)
GSDMD: UBC
  gasdermin D. Gasdermin D is a member of the gasdermin family. Members of this family appear to play a role in regulation of epithelial proliferation. Gasdermin D has been suggested to act as a tumor suppressor. Alternatively spliced transcript variants have been described. [provided by RefSeq, Oct 2009] (NCBI Entrez Gene Database, 79792)
TMEM9B: DDX24, ELAVL1, UBC
  TMEM9 domain family, member B.  (NCBI Entrez Gene Database, 56674)
FAM174B: UBC
  family with sequence similarity 174, member B.  (NCBI Entrez Gene Database, 400451)
NPIPA1: FOS
  nuclear pore complex interacting protein family, member A1.  (NCBI Entrez Gene Database, 9284)
USP51: PJA1, USP15, USP21, USP28
  ubiquitin specific peptidase 51.  (NCBI Entrez Gene Database, 158880)
CEP128: UBC
  centrosomal protein 128kDa.  (NCBI Entrez Gene Database, 145508)
THUMPD2: SNX8, TPX2, TRMT1, UBC
  THUMP domain containing 2.  (NCBI Entrez Gene Database, 80745)
KRT38: EPS15, YWHAG
  keratin 38, type I. The protein encoded by this gene is a member of the keratin gene family. As a type I hair keratin, it is an acidic protein which heterodimerizes with type II keratins to form hair and nails. The type I hair keratins are clustered in a region of chromosome 17q12-q21 and have the same direction of transcription. [provided by RefSeq, Jul 2008] (NCBI Entrez Gene Database, 8687)
ZNF582: NRF1
  zinc finger protein 582.  (NCBI Entrez Gene Database, 147948)
HSPB7: APP, HSPB8
  heat shock 27kDa protein family, member 7 (cardiovascular).  (NCBI Entrez Gene Database, 27129)
PLEKHM2: KIF5B, KLC1, RAB9A, SLC39A1
  pleckstrin homology domain containing, family M (with RUN domain) member 2.  (NCBI Entrez Gene Database, 23207)
PLCXD1: ELAVL1, UBC
  phosphatidylinositol-specific phospholipase C, X domain containing 1. This gene is the most terminal protein-coding gene in the pseudoautosomal (PAR) region on chromosomes X and Y. Alternate splicing results in multiple transcript variants. [provided by RefSeq, Mar 2010] (NCBI Entrez Gene Database, 55344)
LAMB4: FYN, KCTD10, KCTD13, PLEC, SRPX, TNFAIP1
  laminin, beta 4.  (NCBI Entrez Gene Database, 22798)
IER5L: UBC
  immediate early response 5-like.  (NCBI Entrez Gene Database, 389792)
GID4: NRF1
  GID complex subunit 4. The multiprotein Mediator complex is a coactivator required for activation of RNA polymerase II transcription by DNA bound transcription factors. The protein encoded by this gene is thought to be a subunit of the Mediator complex. This gene is located within the Smith-Magenis syndrome region on chromosome 17. [provided by RefSeq, Jul 2008] (NCBI Entrez Gene Database, 79018)
UNC50: CREB3, UBC
  unc-50 homolog (C. elegans).  (NCBI Entrez Gene Database, 25972)
PRAMEF8: CUL3
  PRAME family member 8.  (NCBI Entrez Gene Database, 391002)
ACN9: HNF4A
  succinate dehydrogenase complex assembly factor 3.  (NCBI Entrez Gene Database, 57001)
